interleukin-6 receptor complex
Sus scrofa, Gene Ontology annotations

A hexameric protein complex consisting of two molecules each of interleukin-6, interleukin-6 receptor alpha chain, and gp-130.

Identifier: GO:0005896
Synonyms: IL-6 receptor complex
Parent terms: is a plasma membrane signaling receptor complex
Aspect: cellular component
Evidence codes: IEA electronic annotation; ISS sequence or structural similarity

Genes annotated directly (3):
- IL6 (interleukin 6): part of, IEA
- IL6R (interleukin 6 receptor): part of, ISS
- IL6ST (interleukin 6 cytokine family signal transducer): part of, IEA
